Organism: Homo sapiens
Source: DisGeNET, curated associations
Class: Disease or Syndrome

Associated genes (5):
- CNGA3 (cyclic nucleotide gated channel subunit alpha 3): score 0.30; CTD; 1 papers
- GNAT2 (G protein subunit alpha transducin 2): score 0.30; CTD; 1 papers
- PDE6H (phosphodiesterase 6H): score 0.30; CTD; 1 papers
- ATF6 (activating transcription factor 6): score 0.30; CTD; 1 papers
- CNGB3 (cyclic nucleotide gated channel subunit beta 3): score 0.30; CTD; 1 papers

Disease: Color Blindness, Red-Green
UMLS: C0155016
